WP_7_OXO_C_AND_7_BETA_HC_PATHWAYS
Homo sapiens, MSigDB 2026.2.Hs, WikiPathways

7 oxo C and 7 beta HC pathways

Exact source: WP5064

Members (27):
ACOT1, ACOT11, ACOT12, ACOT13, ACOT2, ACOT4, ACOT6, ACOT7, ACOT8, ACOT9, ACOX2, AMACR, BAAT, CYP27A1, CYP7A1, DBP, DHCR7, EBP, EPHX2, HSD11B1, HSD11B2, NPC1, NPC2, SCP2, SLC27A2,
SLC27A5, THEM5
